Organism: Homo sapiens
Source: GenCC gene-disease validity submissions

Genes (1):
- GATA1 (GATA binding protein 1): moderate (x-linked, Ambry Genetics); supportive (x-linked, Orphanet) PMID:20301538

Disease: beta-thalassemia-X-linked thrombocytopenia syndrome
Identifier: MONDO:0010745
